Organism: Homo sapiens
Source: TransmiR v3, ChIP-seq

Level 1: binding at a predicted promoter (5):
- hsa-mir-10a
- hsa-mir-12136
- hsa-mir-3185
- hsa-mir-4289
- hsa-mir-7-3

Level 2: binding at a promoter supported by high-throughput data (5):
hsa-mir-1914, hsa-mir-340, hsa-mir-598, hsa-mir-647, hsa-mir-6831

Transcription factor: TSHZ2 (teashirt zinc finger homeobox 2)
